Organism: Homo sapiens
Source: Enrichr library Rummagene transcription factors
Set type: gene sets mined from supplementary tables of open-access papers
Resource: https://rummagene.com/

Genes (28):
- ZKSCAN1 (zinc finger with KRAB and SCAN domains 1)
- MOG (myelin oligodendrocyte glycoprotein)
- NRP2 (neuropilin 2)
- HOXA9 (homeobox A9)
- BIN1 (bridging integrator 1)
- MUC3B (mucin 3B, cell surface associated)
- DSTYK (dual serine/threonine and tyrosine protein kinase)
- NTRK2 (neurotrophic receptor tyrosine kinase 2)
- CCNT2 (cyclin T2)
- YLPM1 (YLP motif containing 1)
- MYO1C (myosin IC)
- GNA11 (G protein subunit alpha 11)
- OSM (oncostatin M)
- ABR (ABR activator of RhoGEF and GTPase)
- HFE (homeostatic iron regulator)
- MUC3A (mucin 3A, cell surface associated)
- SOX3 (SRY-box transcription factor 3)
- IREB2 (iron responsive element binding protein 2)
- CLDN9 (claudin 9)
- PAICS (phosphoribosylaminoimidazole carboxylase and phosphoribosylaminoimidazolesuccinocarboxamide synthase)
- TP53I11 (tumor protein p53 inducible protein 11)
- MTMR2 (myotubularin related protein 2)
- WDR43 (WD repeat domain 43)
- USP19 (ubiquitin specific peptidase 19)
- PELO (pelota mRNA surveillance and ribosome rescue factor)
- NOP14 (NOP14 nucleolar protein)
- DRD1 (dopamine receptor D1)
- NUP188 (nucleoporin 188)

Set: PMC3470785-NIHMS377161-supplement-12.pdf-298-ZBTB33 ZBTB33
Study: PMC3470785
